Organism: Macaca mulatta
Source: Gene Ontology annotations
Aspect: biological process
Evidence codes: IEA electronic annotation

Genes annotated directly (2):
- NT5C2 (5'-nucleotidase, cytosolic II): involved in, IEA
- NT5DC4 (5'-nucleotidase domain containing 4): involved in, IEA

Further genes annotated to more specific terms (5):
- GDA (guanine deaminase)
- NT5C (5', 3'-nucleotidase, cytosolic)
- NT5C1A (5'-nucleotidase, cytosolic IA)
- NT5M (5',3'-nucleotidase, mitochondrial)
- XDH (xanthine dehydrogenase)

GO term: dGMP metabolic process
The chemical reactions and pathways involving dGMP, deoxyguanosine monophosphate (2'-deoxyguanosine 5'-phosphate).
Identifier: GO:0046054
Synonyms: dGMP metabolism
Parent terms: is a purine deoxyribonucleotide metabolic process; is a purine deoxyribonucleoside monophosphate metabolic process
Child terms with annotated genes: dGMP catabolic process (6)
